Gene set: PMC3305585-1477-5956-10-11-S3.XLS-Up-Down Regulated-UNIQUE GENES
Species: Homo sapiens
Database: Enrichr library Rummagene signatures
Study: PMC3305585
Set type: gene sets mined from supplementary tables of open-access papers
Resource: https://rummagene.com/

Labelled up (70):
AKT2 ALDH2 ANXA5 ANXA6 APOA1 ATP5F1B BPNT1 CAPN11 CIP2A CMPK1 CTNNA3 EEF2K EEIG2 EIF2S1 EIF2S2 EIF3I EVC GDI2 GNB1L GRK4 GSTP1 GTF3C4 HIBADH HNRNPF HSP90B1
HSP90B2P HSPA4 HSPA5 HSPB1 HSPD1 IL12A LCMT1 LMNA LMNB1 MAP3K7 MPP2 MRPS35 NME5 NME7 NQO2 OPA1 P4HB PAF1 POLI PPFIBP1 PPP1CC PRDX6 PRKAR2A PRPS1 PRPSAP2
PSMA3 PSMB8 RAB37 RAB3IL1 RMND1 RNASE11 SEMG1 SEMG2 SEPTIN1 SERPINB5 SIKE1 ST3GAL4 TBCC TFB1M TRAP1 TUBA1B TUBB2A UCHL5 VPS39 YWHAZ
